# ARTERIAL TORTUOSITY SYNDROME

Organism: Homo sapiens
Source: DisGeNET, all sources
Class: Disease or Syndrome

Score 0.3 or more (1):
- SLC2A10 (solute carrier family 2 member 10)

Score 0.1 to 0.3 (6):
MUS81, TGFBR1, TGFBR2, SMAD3, TGFB2, NT5E

Score below 0.1, mostly text-mined (30):
COL4A4, SLC2A11, COL4A3, COL4A5, APOE, CDKN2B, CDKN2C, CFL1, COL4A1, ELN, FN1, MTHFR, MYH9, P4HB, PON1, SLC2A1, TNXB, UBE2I, MAFK, EEF1E1, ZNF197, MRPL28, SUB1, NXT1, EFEMP2,
ATRAID, LAMTOR1, TPPP2, H3P12, H3P9

UMLS: C1859726
